Organism: Homo sapiens
Source: DSigDB
Evidence: PubChem bioassay activity

Targets (2):
- KAT2A (lysine acetyltransferase 2A): Potency 19.9526 uM
- VDR (vitamin D receptor): Potency 5.0119 uM

Compound: TDZD-8
